# HDGF (heparin binding growth factor)

Organism: Homo sapiens
Source: RegNetwork

Targets (7):
- CDH1 (cadherin 1)
- FAS (Fas cell surface death receptor)
- SMAD4 (SMAD family member 4)
- SMYD1 (SET and MYND domain containing 1)
- VEGFA (vascular endothelial growth factor A)
- VEGFB (vascular endothelial growth factor B)
- VIM (vimentin)
